Phenotype: caudal fin vasculature
Species: Danio rerio
Database: ZFIN single-gene phenotypes, by affected structure or process
Description: Is an interconnected tubular multi-tissue structure that contains fluid that is actively transported around the caudal fin.
Identifier: ZFA:0005097
Parent terms: is a anatomical entity; is a fin vasculature; part of caudal fin
Child terms with annotated genes: caudal fin blood vessel (2)
Aspect: zebrafish anatomy

Genes whose perturbation gives this phenotype (2):
- gja1b (gap junction protein alpha 1b): (disorganized) gja1b<lh10/lh10> ZDB-PUB-210812-7; (blood circulation disrupted) gja1b<lh10/lh10> ZDB-PUB-210812-7
- slc12a7a (solute carrier family 12 member 7a): (endothelial cell increased amount) slc12a7a<dmh39/+>; y1Tg ZDB-PUB-190902-23; (increased amount) slc12a7a<dmh39/+>; y1Tg ZDB-PUB-190902-23

Further genes annotated to more specific terms (1):
notch3
